# regulation of opioid receptor signaling pathway

Organism: Macaca mulatta
Source: Gene Ontology annotations
Aspect: biological process
Evidence codes: IEA electronic annotation

Any process that modulates the frequency, rate or extent of opioid receptor signaling pathway.

Genes annotated directly (1):
- PPP1R9B (protein phosphatase 1 regulatory subunit 9B): involved in, IEA

Identifier: GO:2000474
Synonyms: regulation of opioid receptor signalling pathway
Parent terms: is a regulation of G protein-coupled receptor signaling pathway
Regulates: regulates G protein-coupled opioid receptor signaling pathway
